decreased ubiquinol-cytochrome-c reductase activity
Schizosaccharomyces pombe, PomBase single-locus phenotype annotations

A molecular function phenotype in which the observed rate of ubiquinol-cytochrome-c reductase activity is decreased.

Identifier: FYPO:0001940
Synonyms: reduced ubiquinol-cytochrome-c reductase activity
Parent terms: is a decreased catalytic activity; is a abnormal ubiquinol-cytochrome-c reductase activity

Genes whose perturbation gives this phenotype (3):
- atp1 (F1F0 ATP synthase subunit alpha): atp1-A2313 (partial_amino_acid_deletion, Not assayed or wild type, Enzyme assay data) PMID:6214396
- atp2 (F1F0 ATP synthase subunit beta): atp2-B591 (partial_amino_acid_deletion, Knockdown, Enzyme assay data) PMID:6214396
- shy1 (cytochrome c oxidase assembly protein Shy1): shy1delta (deletion, Enzyme assay data) PMID:39289458
